# plasma membrane bounded cell projection organization

Organism: Caenorhabditis elegans
Source: Gene Ontology annotations
Aspect: biological process
Evidence codes: IEA electronic annotation

A process that is carried out at the cellular level which results in the assembly, arrangement of constituent parts, or disassembly of a plasma membrane bounded prolongation or process extending from a cell, e.g. a cilium or axon.

Genes annotated directly (2):
- lin-11 (Protein lin-11): involved in, IEA
- mec-3 (Mechanosensory protein 3): involved in, IEA

Further genes annotated to more specific terms (268):
act-5 alfa-1 apl-1 arl-13 arl-3 arl-6 ast-1 axl-1 bbs-1 bbs-2 bbs-4 bbs-5 bbs-8 bbs-9 bug-1 C33F10.8 C34F6.10 C49H3.3 cam-1 catp-8 ccep-290 ccep-97 cdc-14 cdh-1 cdh-12
cdh-4 cdh-5 cdh-8 cdk-5 cdka-1 cdkl-1 cebp-1 ced-10 ceh-17 cfap-20 che-10 che-11 che-12 che-13 che-3 cle-1 clec-38 clr-1 cmk-1 cnd-1 col-99 crml-1 cwn-2 daf-10 daf-11
daf-25 dct-14 ddr-1 ddr-2 dep-1 dex-1 dgn-1 dgn-2 dhc-3 dlk-1 dma-1 dmd-3 dyf-1 dyf-11 dyf-13 dyf-19 dyf-2 dyf-3 dyf-5 dyf-6 dyf-7 efn-2 efn-3 efn-4 egl-44
egl-46 elmd-1 enu-3.1 enu-3.2 enu-3.3 enu-3.5 enu-3.6 epi-1 exc-5 F20H11.4 F52B5.2 F54F2.7 F59G1.4 famh-161 fax-1 fer-1 fkh-2 fkh-9 fln-1 fmi-1 gasr-8 gcy-8 gex-2 gex-3 grdn-1
gskl-1 hlh-16 hlh-17 hlh-31 hlh-32 hmr-1 hyls-1 ift-139 ift-20 ift-43 ift-74 ift-81 ifta-1 ifta-2 ina-1 jbts-14 K04F10.2 K07C11.10 kal-1 kap-1 kcc-3 klc-2 klp-11 klp-20 klp-7
kpc-1 lam-1 lam-2 lim-6 lim-7 lin-18 lin-23 lin-32 lrk-1 M04G7.2 mab-20 madd-2 madd-4 manf-1 maph-1.1 maph-1.2 maph-1.3 mau-2 max-2 mel-11 mig-10 mig-15 mig-2 mkk-4 mks-1
mks-2 mks-3 mks-5 mks-6 mksr-1 mksr-2 mlk-1 mnr-1 mup-2 nab-1 ncam-1 ngn-1 nid-1 nmgp-1 nphp-1 nphp-4 odr-3 osm-1 osm-12 osm-3 osm-5 osm-6 pak-1 pde-1 pde-5
pink-1 plx-2 pmk-3 prmn-1 pry-1 ptp-3 ptp-8 ptrg-1 pxf-1 pxn-2 R02E12.4 R06F6.8 rab-28 rac-2 rack-1 rhgf-1 rig-3 rig-6 rilp-1 rin-1 rme-1 rpm-1 sad-1 sax-1 sax-2
sax-3 seu-1 slt-1 smp-1 smp-2 sop-2 sor-3 spas-1 spe-10 spon-1 src-1 sut-6 svh-1 svh-2 syg-1 syg-2 sym-4 T07F12.4 T28F4.3 tag-77 tax-2 tax-4 tctn-1 ten-1 tmem-107
tmem-138 tmem-17 tmem-218 tmem-231 ttx-3 txdc-15 unc-101 unc-115 unc-119 unc-129 unc-130 unc-3 unc-30 unc-33 unc-39 unc-40 unc-42 unc-44 unc-5 unc-51 unc-53 unc-6 unc-70 unc-76 vab-1
vab-8 wrk-1 wsp-1 wve-1 xbx-1 Y105C5A.24 Y39A3A.4 Y47G6A.5 Y48G9A.9 Y57G11C.22 Y71G12B.31 Y71H2AM.12 zag-1 zfr-1 zig-1 zig-11 zig-3 ZK616.65

Identifier: GO:0120036
Parent terms: is a cell projection organization
Child terms with annotated genes: neuron projection development (174); pseudopodium organization (3); microvillus organization (8); cilium organization (84); lamellipodium organization (2); neuron projection organization (4); plasma membrane bounded cell projection assembly (88)
